Organism: Bos taurus
Source: Gene Ontology annotations
Aspect: molecular function
Evidence codes: EXP inferred from experiment; IBA biological aspect of ancestor; IEA electronic annotation; ISS sequence or structural similarity

Genes annotated directly (5):
- AADAC (arylacetamide deacetylase (esterase)): enables, IEA
- ABHD1 (abhydrolase domain containing 1): enables, IBA
- ABHD2 (abhydrolase domain containing 2, acylglycerol lipase): enables, IEA; ISS; IBA
- ABHD3 (abhydrolase domain containing 3, phospholipase): enables, IBA
- CEL (carboxyl ester lipase): enables, EXP PMID:10220579; IEA

Further genes annotated to more specific terms (1):
- SIAE

GO term: acetylesterase activity
Catalysis of the reaction: an acetic ester + H2O = an alcohol + acetate.
Identifier: GO:0008126
Parent terms: is a short-chain carboxylesterase activity
Child terms with annotated genes: sialate O-acetylesterase activity (1)
